3',5'-cGMP-stimulated cyclic-nucleotide phosphodiesterase activity
Danio rerio, Gene Ontology annotations

Catalysis of the reaction: nucleoside 3',5'-cyclic phosphate + H2O = nucleoside 5'-phosphate; catalytic activity is increased in the presence of cGMP.

Identifier: GO:0004118
Parent terms: is a 3',5'-cyclic-nucleotide phosphodiesterase activity
Aspect: molecular function
Evidence codes: IBA biological aspect of ancestor

Genes annotated directly (2):
- pde11a (phosphodiesterase 11a): enables, IBA
- pde11al (phosphodiesterase 11a, like): enables, IBA
